Organism: Rattus norvegicus
Source: Gene Ontology annotations
Aspect: biological process
Evidence codes: ISO sequence orthology; ISS sequence or structural similarity

Genes annotated directly (1):
- Pdgfb (platelet derived growth factor subunit B): involved in, ISS; ISO

GO term: metanephric glomerular mesangial cell development
The process whose specific outcome is the progression of a glomerular mesangial cell in the metanephros over time, from its formation to the mature structure.
Identifier: GO:0072255
Parent terms: is a glomerular mesangial cell development; part of metanephric glomerular mesangial cell differentiation
